microRNA set: Breast Neoplasms
Species: Homo sapiens
Database: miEAA, miRWalk Diseases mature

microRNAs (81):
hsa-let-7a-5p, hsa-let-7f-5p, hsa-miR-103a-3p, hsa-miR-107, hsa-miR-10b-5p, hsa-miR-1226-3p, hsa-miR-1258, hsa-miR-125a-5p, hsa-miR-125b-5p, hsa-miR-126-3p, hsa-miR-128-3p, hsa-miR-141-3p, hsa-miR-145-5p, hsa-miR-146a-5p, hsa-miR-146b-5p, hsa-miR-150-5p, hsa-miR-153-3p, hsa-miR-154-5p, hsa-miR-155-5p, hsa-miR-16-5p, hsa-miR-17-5p, hsa-miR-181b-5p, hsa-miR-182-5p, hsa-miR-185-5p, hsa-miR-188-5p,
hsa-miR-193b-3p, hsa-miR-196a-5p, hsa-miR-196b-5p, hsa-miR-198, hsa-miR-199a-3p, hsa-miR-200a-3p, hsa-miR-200b-3p, hsa-miR-200c-3p, hsa-miR-203a-3p, hsa-miR-204-5p, hsa-miR-205-5p, hsa-miR-206, hsa-miR-20a-5p, hsa-miR-20b-5p, hsa-miR-21-5p, hsa-miR-216a-5p, hsa-miR-217-5p, hsa-miR-22-3p, hsa-miR-221-3p, hsa-miR-222-3p, hsa-miR-27a-3p, hsa-miR-299-5p, hsa-miR-29a-3p, hsa-miR-29b-3p, hsa-miR-30c-5p,
hsa-miR-30e-5p, hsa-miR-31-3p, hsa-miR-31-5p, hsa-miR-326, hsa-miR-328-3p, hsa-miR-328-5p, hsa-miR-330-3p, hsa-miR-335-5p, hsa-miR-339-5p, hsa-miR-342-3p, hsa-miR-345-5p, hsa-miR-34a-5p, hsa-miR-373-3p, hsa-miR-375-3p, hsa-miR-448, hsa-miR-451a, hsa-miR-494-3p, hsa-miR-510-5p, hsa-miR-520b-3p, hsa-miR-520c-3p, hsa-miR-520e-3p, hsa-miR-559, hsa-miR-608, hsa-miR-632, hsa-miR-661,
hsa-miR-7-5p, hsa-miR-9-3p, hsa-miR-9-5p, hsa-miR-92a-3p, hsa-miR-96-5p, hsa-miR-98-5p
